# PMC5629025-elife-27159-fig1-data1.xlsx-Direct AR Target genes-KO Only Up-Regulated Genes

Organism: Homo sapiens
Source: Enrichr library Rummagene signatures
Set type: gene sets mined from supplementary tables of open-access papers
Resource: https://rummagene.com/

Labelled up (40):
AAK1, ARSG, BBS4, CCDC40, CHN2, CLDN8, DLG2, DNAJC1, EGFR, ENDOD1, FECH, FOXJ1, FSIP1, GBF1, GHRHR, GNAL, GNB4, HEY2, HK2, IGF1, IL1R1, MCCC2, MEF2C, MICAL2, MPHOSPH9,
NSMAF, NXPE3, PEX10, PHACTR2, PKP1, PPFIBP1, RANBP3L, SLC25A20, SLC2A12, SMURF1, TACC2, TMEM268, UAP1, ZBTB25, ZC3HAV1

Study: PMC5629025
